# 4-hydroxy-3-all-trans-polyprenylbenzoate oxygenase activity

Organism: Gallus gallus
Source: Gene Ontology annotations
Aspect: molecular function
Evidence codes: IEA electronic annotation

Catalysis of the reaction: 4-hydroxy-3-all-trans-polyprenylbenzoate + 2 H+ + O2 + 2 reduced [2Fe-2S]-[ferredoxin] = 3,4-dihydroxy-5-all-trans-polyprenylbenzoate + H2O + 2 oxidized [2Fe-2S]-[ferredoxin].

Genes annotated directly (1):
- COQ6 (coenzyme Q6, monooxygenase): enables, IEA

Identifier: GO:0106364
Parent terms: is a oxidoreductase activity, acting on paired donors, with incorporation or reduction of molecular oxygen, reduced iron-sulfur protein as one donor, and incorporation of one atom of oxygen
